Gene set: GOBP_MALE_SEX_DIFFERENTIATION
Species: Homo sapiens
Database: MSigDB 2026.2.Hs, GO biological process
Description: male sex differentiation
Exact source: GO:0046661

Members (90):
ACE ADAM15 ADAM18 ADAM2 ADAM20 ADAM21 ADAM29 ADAM30 ADAM32 ADGRG1 AKR1C3 AMH AMHR2 AR BOK C18orf63 CBL CCND1 CITED2 CSDE1 CTNNA1 DHX37 DMRT1 DNAAF11 FER
FGF9 FLNA FSHR GATA1 GATA3 GATA4 GATA6 GFRA1 GJA1 HSD17B3 ING2 INHA INHBA INHBB INSR KIT KITLG LHB LHCGR LHFPL2 LRP2 MAMLD1 MEA1 MIR455 MMP14
MSH2 NASP NCOA1 NCOA4 NKX3-1 NR0B1 NR5A1 NR5A2 NTRK1 PRKACG PRPS1 PRPS1L1 RAB13 RARA RBMY1B REN RNF38 SCX SHH SIX4 SMAD5 SOX15 SOX8 SOX9 SRD5A1
SRD5A2 SRY TBX3 TCF21 TEX19 TFAP2C TGFB2 TLR9 UTF1 WNT2B WNT4 WNT5A WT1 ZFP42 ZFPM2
